GO term: CCA tRNA nucleotidyltransferase activity
Species: Bos taurus
Database: Gene Ontology annotations
Description: Catalysis of the reaction: a tRNA precursor + ATP + 2 CTP = a tRNA with a 3' CCA end + 3 diphosphate.
Identifier: GO:0004810
Parent terms: is a cytidylyltransferase activity; is a catalytic activity, acting on a tRNA
Aspect: molecular function
Evidence codes: IEA electronic annotation

Genes annotated directly (1):
- TRNT1 (tRNA nucleotidyl transferase 1): enables, IEA
